Quorum Sensing iModulon
Escherichia coli K-12 MG1655, iModulonDB, dataset precise1k

Regulator: Crp and LsrR
Function: Quorum sensing via autoinducer 2, biofilm architecture, foreign DNA stress response; lsrR KO
Category: Uncharacterized
Overlap with the known regulon: precision 90%, recall 100%
Method: independent component analysis of an RNA expression compendium
Expression variance explained: 0.23%

Member genes:
- lsrK (b1511): autoinducer-2 kinase [Carbohydrate transport and metabolism]
- lsrR (b1512): DNA-binding transcriptional repressor LsrR [Transcription]
- lsrA (b1513): Autoinducer-2 ABC transporter ATP binding subunit [Carbohydrate transport and metabolism]
- lsrC (b1514): Autoinducer-2 ABC transporter membrane subunit LsrC [Intracellular trafficking, secretion, and vesicular transport]
- lsrD (b1515): Autoinducer-2 ABC transporter membrane subunit LsrD [Intracellular trafficking, secretion, and vesicular transport]
- lsrB (b1516): Autoinducer-2 ABC transporter periplasmic binding protein [Carbohydrate transport and metabolism]
- lsrF (b1517): 3-hydroxy-2,4-pentadione 5-phosphate thiolase [Coenzyme transport and metabolism]
- lsrG (b1518): (4S)-4-hydroxy-5-phosphonooxypentane-2,3-dione isomerase [Function unknown]
- tam (b1519): trans-aconitate 2-methyltransferase [Translation, ribosomal structure and biogenesis]
- nfi (b3998): endonuclease V [Replication, recombination and repair]
